CHEMBL407650
Homo sapiens, DSigDB

Evidence: ChEMBL activity

Targets (1):
- ADORA2A (adenosine A2a receptor)
